Organism: Drosophila melanogaster
Source: FlyEnrichr library GO Biological Process 2018
Set type: genes annotated to a Gene Ontology biological process

Genes (13):
cindr Pkc53E BicD Uvrag norpA inaC Cad99C Hip1 PICK1 Cortactin lap comm Nedd4

Gene list: positive regulation of receptor-mediated endocytosis (GO:0048260)
